Organism: Homo sapiens
Source: ChEA3 tissue library, lymphatic
Content: genes co-expressed with the factor in samples of this tissue

Co-expressed genes (300):
CD55, DNAJC19P5, B4GALT1, OTUD4, NFE2L2, IGKV3D-7, AGFG1, AC074338.4, HLA-U, ARID5B, MXI1, IGHJ3, KAT6A, RNF38, PPTC7, TRBV24-1, CXCL1, EREG, TRAJ35, CDR2, NEFM, RP1-128O3.5, IL1RN, CSNK2A2, TNFSF15,
PLEKHA1, GATAD2B, BRAF, IGKV3-20, OR7A5, SMAD3, TRAV38-2DV8, IGKV1-6, UBE2R2, RP11-113K21.1, PRDM4, CXCL5, AFF1, TMEM127, ZSWIM6, CCNT1, DSC1, IGHV6-1, VN1R83P, WHAMM, TP53BP2, BAZ1A, MTCO3P23, TACR1, CREG1,
TCP11L2, CCNI, ETV3, TAB2, TRAV8-1, TRAV12-1, AC131263.1, PFKFB3, IGKV7-3, LRRC8C, RP11-173A6.2, UBL3, WNT7A, IL1B, CD300E, CYP2F2P, MMP19, FGFBP3, ZHX2, KPNA4, RP11-1113L8.6, AMD1P3, IGBP1P1, GNA13, FNIP2,
REL, PHACTR2P1, HMGB1P20, CXCL3, RP11-330M2.3, SEC24B, HGSNAT, SESN3, USP24, RP11-568K15.2, TMCC1, RP11-17P16.2, RP11-677N16.1, RP11-662B19.1, RP11-382D8.3, MTND5P25, RP11-269G24.7, DUSP7, SYNJ2, RP11-330L19.2, RPL7P17, NDUFB4P3, VN1R65P, DCLK3, RPL21P136,
RP11-14I17.1, PCDHGB9P, TICAM1, RP11-769N21.2, RAD51AP1P1, MARK2P9, KRT8P23, CLEC4GP1, AL590762.10, RP11-1060J15.3, SNRPCP4, TRAJ32, AC069542.1, RP11-568G11.5, RP11-611O2.2, RP11-349G13.1, FMO8P, NPM1P26, GOLGA2P4, FBXL20, NECTIN4-AS1, EPB41L3, SMR3B, DCAKD, RP11-101B14.4,
TRBV7-5, AC073476.1, RP4-800M22.2, RP11-365D9.1, SAMD8, RP11-55K22.2, COX6B1P5, COX6CP17, KDM6B, ZNF398, MTRNR2L10, ZBTB4, MTRNR2L2, CTD-2613O8.1, TRBV18, RPS27P16, ZCCHC14, PNRC1, HK2, SESTD1, SETD5, CDKN1B, RPL23AP55, PROK2, PDZD8,
PATL1, AL022345.7, PLET1, OVCH1, ZEB1, ATP5PBP1, FNDC7, RP11-101B14.1, ARB2BP, FEM1C, ARHGAP26, PCGF5, RP3-425P12.4, OR4D10, STC1, RP11-597M17.3, ATP5MFP6, ZNF775, RP11-326A13.3, AC008759.1, TNFRSF1B, RBSN, RPL12P21, CD44, SNX9,
MTND2P19, SIPA1L1, ANKRD31, FBXO28, SERPINB2, RRAGC, CTB-179I1.2, MTRNR2L6, KDM3A, RP3-366N23.4, CROCCP5, QRFP, ERC1, BNIP5, RP11-479I16.2, AC073072.1, BTBD7, DPRXP4, CSRNP2, FCF1P7, ATXN7, ZNF639, RECK, AC125238.2, LGMN,
TRAV39, C4orf17, ALX4, CTD-2218G20.1, ANGPTL7, GOLGA5P1, RP11-820K3.4, CTD-2010I16.1, OR5K2, MTCO3P44, IGKJ4, RP11-299J3.6, ERO1A, IGLJ3, RPL36AP33, RP11-330C7.4, CXorf65, IGKV1OR2-11, IGKV1OR2-9, RPL35P3, RP11-136I13.2, SLC2A3, LRRC72, MTCO1P4, SGSM1,
CCSER2, POLHP1, OPN1LW, AC007919.19, TUBB3P1, WDR44, AC004824.1, AC004824.2, CR1L, TNFAIP6, DDX11L8, MTRNR2L11, RP11-292B8.2, HSD3BP4, ZDHHC2, DNAJC21, FAF2P1, RP11-162G10.1, RP4-744I24.4, RPL13P6, KLF7, AP001052.1, TMEM51, SAV1, N4BP1,
RPS15AP16, CNRIP1, RPL13P4, AC005086.1, RSL24D1P11, SLC10A2, PRDM2, SERPINB9, CTSL, PELI1, RPL21P123, PPP2R3A, RP3-425C14.6, IGHV1OR16-3, RP11-62J1.3, SETD2, RP11-541E12.1, NR4A2, AP1B1P1, HIVEP2, ZNF571, ETV6, RP11-392O18.2, CCL28, ZCCHC2,
IGLV2-28, ZMYND19P1, BCLAF1P1, CTD-2501B8.1, NFAT5, BOLA2P2, MTND4LP7, HABP4, CH17-224D4.2, SOX8, EEIG2, AKAP11, RP11-405L18.4, DAB2, ABLIM1, AC010733.5, MTCO1P6, NT5C1B-RDH14, TPM3P7, G3BP2, MAGOH3P, CTA-276O3.4, RPL5P30, ZNF609, DPY19L2P5

Transcription factor: KLF3 (KLF transcription factor 3)
